Organism: Drosophila melanogaster
Source: Gene Ontology annotations
Aspect: biological process
Evidence codes: IDA direct assay; IEA electronic annotation; IGI genetic interaction; IMP mutant phenotype

Genes annotated directly (9):
- dib (disembodied): involved in, IEA
- GstE14 (Glutathione S transferase E14): involved in, IMP PMID:25300303
- Npc1a (Niemann-Pick type C-1a): acts upstream of, IMP PMID:17804599
- Npc2a (Niemann-Pick type C-2a): acts upstream of, IGI with Npc2b PMID:17804599
- Npc2b (Niemann-Pick type C-2b): acts upstream of, IGI with Npc2a PMID:17804599
- nvd (neverland): involved in, IMP PMID:16763204
- phtm (phantom): involved in, IEA
- sad (shadow): involved in, IEA
- shd (shade): involved in, IDA PMID:14610274; IMP PMID:14610274; IEA

Further genes annotated to more specific terms (9):
Cyp6t3, ecd, Marf, mld, spo, spok, sro, usp, woc

GO term: ecdysteroid biosynthetic process
The chemical reactions and pathways resulting in the formation of ecdysteroids, a group of polyhydroxylated ketosteroids which initiate post-embryonic development.
Identifier: GO:0045456
Synonyms: ecdysteroid anabolism; ecdysteroid biosynthesis; ecdysteroid formation; ecdysteroid synthesis
Parent terms: is a steroid biosynthetic process; is a ketone biosynthetic process; is a hormone biosynthetic process; is a ecdysteroid metabolic process
Child terms with annotated genes: ecdysone biosynthetic process (12)
